Relations of Homo sapiens OPRM1 in curated interaction databases, through Pathway Commons

OPRM1 interacts with ABHD17B (IntAct/BioGRID) [PMID 28514442, 33961781]; ADAM33 (BioGRID) [PMID 32296183]; ADCK1 (IntAct/BioGRID) [PMID 28514442, 33961781]; ADD3 (IntAct/BioGRID) [PMID 28298427]; ALOX5AP (IntAct/BioGRID) [PMID 32296183]; ARF1 (BioGRID) [PMID 12519790]; ATM (IntAct/BioGRID) [PMID 28514442, 33961781]; ATP5PB (BioGRID) [PMID 33961781]; ATP6V0C (IntAct/BioGRID) [PMID 32296183]; ATP6V0E1 (IntAct/BioGRID) [PMID 32296183]; ATR (IntAct/BioGRID) [PMID 28514442, 33961781]; AUP1 (IntAct/BioGRID) [PMID 23840749]; BRAT1 (IntAct/BioGRID) [PMID 28514442, 33961781]; BRCA2 (BioGRID) [PMID 27433848]; C2CD2L (IntAct/BioGRID) [PMID 32296183]; CALM1 (BioGRID/HPRD) [PMID 11457836]; CALM2 (BioGRID/HPRD) [PMID 11457836]; CALM3 (BioGRID/HPRD) [PMID 11457836]; CCDC167 (IntAct/BioGRID) [PMID 32296183]; CD302 (IntAct/BioGRID) [PMID 32296183]; CHPT1 (IntAct/BioGRID) [PMID 28514442]; CLCN7 (IntAct/BioGRID) [PMID 32296183]; CLDN10 (IntAct/BioGRID) [PMID 32296183]; CLDN22 (IntAct/BioGRID) [PMID 32296183]; CLDN8 (IntAct/BioGRID) [PMID 32296183].
OPRM1 interacts with CLEC12B (IntAct/BioGRID) [PMID 32296183]; CLEC7A (IntAct/BioGRID) [PMID 32296183]; CNIH1 (IntAct/BioGRID) [PMID 32296183]; COG1 (IntAct/BioGRID) [PMID 28514442, 33961781]; COG2 (IntAct/BioGRID) [PMID 28514442, 33961781]; COG3 (IntAct/BioGRID) [PMID 28514442, 33961781]; COG4 (IntAct/BioGRID) [PMID 28514442, 33961781]; COG7 (IntAct/BioGRID) [PMID 28514442, 33961781]; COG8 (IntAct/BioGRID) [PMID 28514442, 33961781]; COPS5 (IntAct/BioGRID) [PMID 23840749]; CPLX1 (IntAct/BioGRID) [PMID 28298427]; CTXN3 (IntAct/BioGRID) [PMID 32296183]; CYB561 (IntAct/BioGRID) [PMID 32296183]; DEGS1 (IntAct/BioGRID) [PMID 28514442]; DNAAF5 (IntAct/BioGRID) [PMID 28514442, 33961781]; DNAJB4 (BioGRID/HPRD) [PMID 16542645]; DOK4 (IntAct/BioGRID) [PMID 23840749]; DOK5 (IntAct/BioGRID) [PMID 23840749]; DRD2 (BioGRID) [PMID 31416253]; DYM (IntAct/BioGRID) [PMID 28514442]; ECPAS (IntAct/BioGRID) [PMID 28514442, 33961781]; EHHADH (IntAct/BioGRID) [PMID 32296183]; EMP1 (IntAct/BioGRID) [PMID 32296183]; EMP3 (IntAct/BioGRID) [PMID 32296183]; EXOC5 (IntAct/BioGRID) [PMID 28514442, 33961781].
OPRM1 interacts with FANCA (IntAct/BioGRID) [PMID 28514442, 33961781]; FANCD2 (BioGRID) [PMID 33961781]; FASTKD1 (IntAct/BioGRID) [PMID 28514442, 33961781]; FIRRM (IntAct/BioGRID) [PMID 28514442, 33961781]; FLNA (IntAct/HPRD) [PMID 14573758]; GCN1 (IntAct/BioGRID) [PMID 28514442]; GEMIN4 (IntAct/BioGRID) [PMID 28514442]; GJA4 (IntAct/BioGRID) [PMID 23840749, 28298427]; GNA15 (HPRD) [PMID 9572309]; GNAI1 (HPRD) [PMID 12068084]; GNAI2 (HPRD) [PMID 12068084]; GNAO1 (BioGRID/HPRD) [PMID 8393523]; GPRASP1 (BIND/IntAct/BioGRID/HPRD) [PMID 12142540, 15086532]; GRK3 (HPRD) [PMID 11060299]; GRM1 (IntAct/BioGRID) [PMID 28298427]; HGS (BioGRID) [PMID 15944737]; HS6ST1 (IntAct/BioGRID) [PMID 28298427]; HTT (IntAct/BioGRID) [PMID 28514442, 33961781]; IFITM3 (IntAct/BioGRID) [PMID 32296183]; INTS1 (IntAct/BioGRID) [PMID 28514442, 33961781]; IPO11 (IntAct/BioGRID) [PMID 28514442, 33961781]; IPO13 (IntAct/BioGRID) [PMID 28514442, 33961781]; KCNF1 (IntAct/BioGRID) [PMID 23840749]; LAT (IntAct/BioGRID) [PMID 32296183]; LMBRD2 (IntAct/BioGRID) [PMID 28514442, 33961781].
OPRM1 interacts with LPAR3 (IntAct/BioGRID) [PMID 32296183]; LPCAT3 (IntAct/BioGRID) [PMID 28514442, 33961781]; LRRC25 (IntAct/BioGRID) [PMID 32296183]; MAL (IntAct/BioGRID) [PMID 32296183]; MALL (IntAct/BioGRID) [PMID 32296183]; MAP1LC3A (IntAct/BioGRID) [PMID 32296183]; MAP1LC3C (IntAct/BioGRID) [PMID 32296183]; MFF (IntAct/BioGRID) [PMID 32296183]; MMS22L (IntAct/BioGRID) [PMID 28514442, 33961781]; MON2 (IntAct/BioGRID) [PMID 28514442, 33961781]; MT-CO1 (IntAct/BioGRID) [PMID 28514442, 33961781]; MTFP1 (IntAct/BioGRID) [PMID 28514442, 33961781]; MZT2B (IntAct/BioGRID) [PMID 28514442, 33961781]; NDUFB3 (IntAct/BioGRID) [PMID 28514442, 33961781]; NELFA (IntAct/BioGRID) [PMID 28298427]; NOM1 (IntAct/BioGRID) [PMID 28514442, 33961781]; NSG1 (IntAct/BioGRID) [PMID 32296183]; OPRD1 (BioGRID/HPRD) [PMID 11069979, 21220103]; OPRL1 (BioGRID) [PMID 15748148]; PI4KA (IntAct/BioGRID) [PMID 28514442, 33961781]; PLD2 (BioGRID/HPRD) [PMID 12519790]; PLD3 (IntAct/BioGRID) [PMID 32296183]; PMP22 (IntAct/BioGRID) [PMID 32296183]; PPL (HPRD) [PMID 12810704]; RANBP9 (IntAct/BioGRID) [PMID 19788913, 23840749].
OPRM1 interacts with RINT1 (IntAct/BioGRID) [PMID 28514442, 33961781]; RPRM (IntAct/BioGRID) [PMID 32296183]; RTP4 (IntAct/BioGRID) [PMID 28298427]; SCGB1D1 (IntAct/BioGRID) [PMID 32296183]; SEC22A (IntAct/BioGRID) [PMID 32296183]; SERP2 (IntAct/BioGRID) [PMID 32296183]; SIAH1 (IntAct/BioGRID) [PMID 23840749]; SIAH2 (IntAct/BioGRID) [PMID 23840749]; SIGMAR1 (BioGRID) [PMID 20089882]; SLC25A46 (IntAct/BioGRID) [PMID 28514442]; SLC30A2 (IntAct/BioGRID) [PMID 32296183]; SLC38A7 (IntAct/BioGRID) [PMID 32296183]; SLC39A13 (IntAct/BioGRID) [PMID 28298427]; SLC41A1 (IntAct/BioGRID) [PMID 32296183]; SLC5A3 (IntAct/BioGRID) [PMID 28514442, 33961781]; SLC9A9 (IntAct/BioGRID) [PMID 28298427]; SMAGP (IntAct/BioGRID) [PMID 32296183]; STAG2 (IntAct/BioGRID) [PMID 28514442, 33961781]; SYNGR2 (IntAct/BioGRID) [PMID 28514442]; TCTN2 (IntAct/BioGRID) [PMID 28298427]; TEX264 (IntAct/BioGRID) [PMID 32296183]; THADA (IntAct/BioGRID) [PMID 28514442, 33961781]; TM4SF4 (IntAct/BioGRID) [PMID 32296183]; TMBIM6 (IntAct/BioGRID) [PMID 32296183]; TMEM236 (IntAct/BioGRID) [PMID 32296183].
OPRM1 interacts with TNIP1 (BioGRID) [PMID 29237725]; TNPO3 (IntAct/BioGRID) [PMID 28514442]; TRARG1 (BioGRID) [PMID 32296183]; TTI2 (IntAct/BioGRID) [PMID 28514442, 33961781]; TUBA8 (BioGRID) [PMID 32296183]; TUBGCP2 (IntAct/BioGRID) [PMID 28514442, 33961781]; TUBGCP3 (IntAct/BioGRID) [PMID 28514442, 33961781]; TUBGCP4 (IntAct/BioGRID) [PMID 28514442, 33961781]; UBC (BioGRID) [PMID 23314748]; URB2 (IntAct/BioGRID) [PMID 28514442, 33961781]; VAPA (IntAct/BioGRID) [PMID 23840749, 28298427]; WLS (IntAct/BioGRID) [PMID 20214800, 23840749, 28298427, 31286866]; XPO4 (IntAct/BioGRID) [PMID 28514442, 33961781]; XPO6 (IntAct/BioGRID) [PMID 28514442, 33961781]; XPO7 (IntAct/BioGRID) [PMID 28514442, 33961781]; YIPF3 (IntAct/BioGRID) [PMID 28298427]; ZFYVE26 (IntAct/BioGRID) [PMID 28514442, 33961781]; ZW10 (IntAct/BioGRID) [PMID 28514442, 33961781]; ZWILCH (IntAct/BioGRID) [PMID 28514442, 33961781]; ZYX (IntAct/BioGRID) [PMID 23840749].